ARNT2 (aryl hydrocarbon receptor nuclear translocator 2)
Homo sapiens, ChEA3 tissue library, ovary

Content: genes co-expressed with the factor in samples of this tissue

Co-expressed genes (300):
MEX3A, HIP1, KIAA1549, UPK3B, AFAP1L2, MYH10, CUX1, C1orf198, AGO1, CXXC5, ADGRG2, NEO1, BICD1, IGF1R, AXIN2, SH3BP4, KDM5B, DACH1, ZNF853, PLEKHG4B, MTCL2, ZMIZ1, TRRAP, IGFBP2, ZNF512,
STON1, PTH2R, AMOT, PBXIP1, CDK14, KIDINS220, TTC28, LRRN2, PNMA8A, DENND11, PARD3B, SSBP3, ALMS1, ABLIM1, WNT10A, BCL9, VANGL2, ATP9A, SOX17, MAML3, JUP, IGSF8, PLXNB1, RAB11FIP2, MYRF,
KIAA1217, PBX1, TGIF2, PAX8, ZHX2, FKBP9, DDR1, ZNF362, GRIN2A, EMX2, TPM4, ADGRA3, ASH1L, FMOD, AGBL5, HTRA1, MFAP2, KIRREL1, EHMT2, INTS3, LARGE2, UBN2, LRIG1, CDC42EP4, ADNP,
KIF1A, KLHL14, PODXL, LRRTM1, HOMER2, ZKSCAN8, PTPRF, MFGE8, EXOC4, APCDD1, FRAS1, FZD1, ATF7IP, GAL3ST3, DIDO1, ATP2B4, KLF12, PTPN14, EPM2AIP1, TSPYL3, TENM4, ERBB4, ZBED6, PPP1R13B, FBXO21,
AGAP1, COL9A3, TBC1D16, BSNDP2, C1QTNF7, GTF2I, FARP1, PTK7, FBN3, SPRY1, PCMTD2, MEIS1, CTTNBP2, MYO5C, LAMA5, DOK7, TMEM151A, LRP6, BMP7, PTGS1, MED12, BICRAL, CLIC5, NLRP2, CALR,
LAMP5, HSPA12A, RP11-496H1.1, FGF18, CHD6, HS6ST1, ATXN7L3B, SLC25A29, PLCB1, RNF43, IFT172, VGLL4, SEMA5A, RASSF10, GAS1, MTURN, CRTC1, IRF2BP2, PLEKHG1, KMT2E, LDB1, ALPL, HDAC4, ANTXR1, ARHGEF17,
QRSL1P1, PURB, TANC1, OBSCN, AKIRIN1P1, TAS2R38, FNBP1L, WNT7A, PHOX2A, KMT2C, WIZ, TMTC1, DACT2, STON2, GOLGA2P7, CPXM1, LGR6, COL8A2, PLXNA4, LHX1, CEP68, PIK3R2, METTL24, COL6A1, TSPAN3,
PKN1, SLC44A2, LSM14B, ZNF33A, RASSF9, HMGN1P6, DVL3, ALDH1A2, SOS1, LYPD1, ITIH5, PCDHB11, CCDC8, TGFB2, CBX2, IFT140, REC8, DNMT3A, TET1, VWA2, ADAR, RP11-126O22.1, GATA5, ZNF736, SPON1,
LRP4, RCN2, NR2F6, CHERP, NPAS3, LRP1, SORT1, ZNF543, CALD1, DSCAML1, ITPKB, CPE, LBH, PTGFRN, MOB3B, IP6K3, ZNF91, CPXM2, CEMIP, TCF4, PREPL, COL26A1, LYPD6, REST, SND1,
EPPK1, FOXJ1, THNSL2, TMOD1, FZD10, GTF2IRD1, RNF150, TMEM98, RCOR3, SLIT3, TMEM119, PTPRQ, MSLN, AFDN, COL1A1, PCDH7, SDK2, EEF2K, NCOA2, PITPNC1, IRF2BPL, IGF1, LONRF2, DAG1, LAMC1,
CTDSP1, PTCHD3P2, CHD4, OSBPL2, ASXL2, SHROOM3, USP34, INAVA, POU2F1, GPRC5B, ITGB4, MTR, CARNS1, RAI2, NOTCH3, SALL2, DTNA, MTND4P32, FEM1AP1, PTPRS, WASL, WDFY3, CREB1, CELSR2, INO80D,
MGA, IFNLR1, ZFP36L2, ITM2C, UBE2H, NFIA, NUMA1, PEAK1, UNC5B, TNRC6C, CDK13, ZNF81, ESR1, MEOX1, UBQLN4, NLGN4X, ZNF503, SOX13, MMP2, RETREG2, PTP4A1P3, PCDHB3, POGZ, APLF, CRB2
